developmental and epileptic encephalopathy 106
Mus musculus, Alliance of Genome Resources disease annotations

A developmental and epileptic encephalopathy characterized by onset of various types of frequent seizures within the first year of life and profound global developmental delay with limited ability to move and absent speech that has material basis in homozygous mutation in the UFSP2 gene on chromosome 4q35.

Identifier: DOID:0070392
Synonyms: DEE106; early infantile epileptic encephalopathy 106
Parent terms: is a autosomal recessive disease; is a developmental and epileptic encephalopathy
Evidence codes: IEA electronic annotation

Associated genes (1):
- Ufsp2 (UFM1-specific peptidase 2): implicated via orthology, IEA based on UFSP2 (Hsa)
